cellular response to fluid shear stress (GO:0071498)
Homo sapiens, miEAA, GO Annotations indirect mature

microRNAs (211):
hsa-let-7a-5p, hsa-let-7b-5p, hsa-let-7c-5p, hsa-miR-106a-5p, hsa-miR-106b-3p, hsa-miR-106b-5p, hsa-miR-1224-3p, hsa-miR-1227-3p, hsa-miR-1228-3p, hsa-miR-1234-3p, hsa-miR-1236-3p, hsa-miR-124-3p, hsa-miR-1245a, hsa-miR-1266-5p, hsa-miR-1285-5p, hsa-miR-1305, hsa-miR-132-5p, hsa-miR-135a-5p, hsa-miR-135b-5p, hsa-miR-142-5p, hsa-miR-144-3p, hsa-miR-150-5p, hsa-miR-153-3p, hsa-miR-15b-5p, hsa-miR-17-5p,
hsa-miR-182-5p, hsa-miR-1827, hsa-miR-186-3p, hsa-miR-188-3p, hsa-miR-1908-3p, hsa-miR-1910-3p, hsa-miR-192-5p, hsa-miR-202-3p, hsa-miR-204-5p, hsa-miR-20a-5p, hsa-miR-20b-5p, hsa-miR-21-5p, hsa-miR-2114-3p, hsa-miR-214-3p, hsa-miR-215-5p, hsa-miR-221-5p, hsa-miR-223-3p, hsa-miR-23a-3p, hsa-miR-2681-5p, hsa-miR-26b-5p, hsa-miR-27a-3p, hsa-miR-27b-3p, hsa-miR-298, hsa-miR-302a-3p, hsa-miR-302b-3p,
hsa-miR-302c-3p, hsa-miR-302d-3p, hsa-miR-302e, hsa-miR-3120-5p, hsa-miR-3133, hsa-miR-3155a, hsa-miR-3155b, hsa-miR-3156-3p, hsa-miR-3160-3p, hsa-miR-3176, hsa-miR-3183, hsa-miR-33a-3p, hsa-miR-3612, hsa-miR-3620-3p, hsa-miR-3664-3p, hsa-miR-3665, hsa-miR-3672, hsa-miR-3679-3p, hsa-miR-371a-5p, hsa-miR-371b-5p, hsa-miR-372-3p, hsa-miR-372-5p, hsa-miR-373-3p, hsa-miR-373-5p, hsa-miR-374a-5p,
hsa-miR-377-3p, hsa-miR-378a-5p, hsa-miR-3922-3p, hsa-miR-3926, hsa-miR-412-3p, hsa-miR-4252, hsa-miR-4258, hsa-miR-4301, hsa-miR-4487, hsa-miR-4511, hsa-miR-4518, hsa-miR-4524a-3p, hsa-miR-454-5p, hsa-miR-455-3p, hsa-miR-4649-3p, hsa-miR-4659a-3p, hsa-miR-4659b-3p, hsa-miR-4668-3p, hsa-miR-4668-5p, hsa-miR-4691-5p, hsa-miR-4695-5p, hsa-miR-4698, hsa-miR-4722-5p, hsa-miR-4723-3p, hsa-miR-4731-5p,
hsa-miR-4757-5p, hsa-miR-4768-5p, hsa-miR-4786-5p, hsa-miR-4797-5p, hsa-miR-484, hsa-miR-488-3p, hsa-miR-495-5p, hsa-miR-499a-3p, hsa-miR-5003-3p, hsa-miR-5007-5p, hsa-miR-500a-5p, hsa-miR-501-5p, hsa-miR-502-5p, hsa-miR-512-3p, hsa-miR-5186, hsa-miR-5193, hsa-miR-519d-3p, hsa-miR-520a-3p, hsa-miR-520b-3p, hsa-miR-520c-3p, hsa-miR-520d-3p, hsa-miR-520e-3p, hsa-miR-520g-3p, hsa-miR-520h, hsa-miR-526b-3p,
hsa-miR-532-3p, hsa-miR-548aa, hsa-miR-548ae-3p, hsa-miR-548ah-3p, hsa-miR-548aj-3p, hsa-miR-548am-3p, hsa-miR-548ap-3p, hsa-miR-548aq-3p, hsa-miR-548as-3p, hsa-miR-548at-3p, hsa-miR-548ay-3p, hsa-miR-548c-3p, hsa-miR-548j-3p, hsa-miR-548s, hsa-miR-548t-3p, hsa-miR-548x-3p, hsa-miR-550b-2-5p, hsa-miR-558, hsa-miR-5581-3p, hsa-miR-5589-5p, hsa-miR-5591-3p, hsa-miR-593-3p, hsa-miR-616-5p, hsa-miR-627-3p, hsa-miR-640,
hsa-miR-6499-3p, hsa-miR-650, hsa-miR-6511a-5p, hsa-miR-6511b-5p, hsa-miR-6513-3p, hsa-miR-6515-3p, hsa-miR-6516-5p, hsa-miR-660-3p, hsa-miR-665, hsa-miR-6715a-3p, hsa-miR-6715b-3p, hsa-miR-6744-3p, hsa-miR-6749-3p, hsa-miR-6754-3p, hsa-miR-676-5p, hsa-miR-6769b-3p, hsa-miR-6771-3p, hsa-miR-6778-3p, hsa-miR-6790-3p, hsa-miR-6792-3p, hsa-miR-6802-3p, hsa-miR-6808-5p, hsa-miR-6809-3p, hsa-miR-6811-5p, hsa-miR-6812-3p,
hsa-miR-6817-3p, hsa-miR-6818-3p, hsa-miR-6821-3p, hsa-miR-6832-3p, hsa-miR-6833-3p, hsa-miR-6840-3p, hsa-miR-6840-5p, hsa-miR-6849-3p, hsa-miR-6864-3p, hsa-miR-6865-3p, hsa-miR-6869-3p, hsa-miR-6873-3p, hsa-miR-6875-3p, hsa-miR-6878-3p, hsa-miR-6888-3p, hsa-miR-6893-5p, hsa-miR-6894-5p, hsa-miR-6895-3p, hsa-miR-7-1-3p, hsa-miR-7-2-3p, hsa-miR-7107-5p, hsa-miR-7110-3p, hsa-miR-7111-3p, hsa-miR-769-5p, hsa-miR-7844-5p,
hsa-miR-8055, hsa-miR-8063, hsa-miR-8073, hsa-miR-8079, hsa-miR-92a-1-5p, hsa-miR-92a-3p, hsa-miR-93-5p, hsa-miR-940, hsa-miR-942-3p, hsa-miR-942-5p, hsa-miR-96-5p
